Organism: Mus musculus
Source: RegNetwork

Targets (3):
- Ewsr1 (Ewing sarcoma breakpoint region 1)
- Zfp275 (zinc finger protein 275)
- Cdk9 (cyclin dependent kinase 9)

Regulator: Med20 (mediator complex subunit 20)
